# intracellular transport of viral protein in host cell (GO:0019060)

Organism: Homo sapiens
Source: miEAA, GO Annotations indirect mature

microRNAs (35):
hsa-miR-1-3p hsa-miR-10b-3p hsa-miR-1237-3p hsa-miR-1248 hsa-miR-1250-3p hsa-miR-126-5p hsa-miR-146a-5p hsa-miR-203a-3p hsa-miR-205-3p hsa-miR-2054 hsa-miR-29a-3p hsa-miR-29b-3p hsa-miR-29c-3p hsa-miR-326 hsa-miR-335-3p hsa-miR-3646 hsa-miR-374b-3p hsa-miR-375-3p hsa-miR-380-3p hsa-miR-3942-3p hsa-miR-4795-3p hsa-miR-506-5p hsa-miR-510-3p hsa-miR-5100 hsa-miR-526b-5p
hsa-miR-5682 hsa-miR-578 hsa-miR-585-5p hsa-miR-6074 hsa-miR-6516-3p hsa-miR-6782-3p hsa-miR-6868-3p hsa-miR-6871-3p hsa-miR-759 hsa-miR-892c-5p
